Organism: Homo sapiens
Source: miEAA, GO Annotations indirect mature

microRNAs (1197):
hsa-miR-548p, hsa-miR-4496, hsa-miR-127-5p, hsa-miR-9-5p, hsa-miR-4309, hsa-miR-765, hsa-miR-340-3p, hsa-miR-30b-5p, hsa-miR-140-5p, hsa-miR-4423-5p, hsa-miR-320b, hsa-miR-4324, hsa-miR-6077, hsa-miR-590-3p, hsa-miR-8081, hsa-miR-6511b-3p, hsa-miR-3925-5p, hsa-miR-3127-3p, hsa-miR-4737, hsa-miR-3972, hsa-miR-182-5p, hsa-miR-6134, hsa-miR-4716-5p, hsa-miR-152-5p, hsa-miR-106b-5p,
hsa-miR-6787-3p, hsa-miR-130b-5p, hsa-miR-6756-5p, hsa-miR-105-5p, hsa-miR-367-5p, hsa-miR-425-5p, hsa-miR-3144-5p, hsa-miR-6852-3p, hsa-miR-658, hsa-miR-4731-5p, hsa-miR-6872-3p, hsa-miR-145-5p, hsa-miR-513c-3p, hsa-miR-6831-3p, hsa-miR-7-1-3p, hsa-miR-4434, hsa-miR-125b-5p, hsa-miR-3943, hsa-miR-6512-3p, hsa-miR-6769a-3p, hsa-miR-4684-3p, hsa-miR-199a-5p, hsa-miR-7854-3p, hsa-miR-646, hsa-miR-7150,
hsa-miR-6744-5p, hsa-miR-297, hsa-miR-548c-5p, hsa-miR-3912-3p, hsa-miR-122-3p, hsa-miR-633, hsa-miR-203a-3p, hsa-miR-93-5p, hsa-miR-493-3p, hsa-miR-202-3p, hsa-miR-1233-5p, hsa-miR-1297, hsa-miR-6877-3p, hsa-miR-6815-5p, hsa-miR-5588-3p, hsa-miR-548av-5p, hsa-miR-3909, hsa-miR-527, hsa-miR-6825-5p, hsa-miR-520g-3p, hsa-miR-6876-3p, hsa-miR-6729-3p, hsa-miR-6796-5p, hsa-miR-542-3p, hsa-miR-138-2-3p,
hsa-miR-1288-3p, hsa-miR-181b-5p, hsa-miR-4329, hsa-miR-221-3p, hsa-miR-559, hsa-miR-3160-3p, hsa-miR-548am-5p, hsa-miR-19b-3p, hsa-miR-3609, hsa-miR-222-3p, hsa-miR-4524b-3p, hsa-miR-181a-5p, hsa-miR-548q, hsa-miR-151b, hsa-miR-4747-5p, hsa-miR-3191-3p, hsa-miR-200c-3p, hsa-miR-5698, hsa-miR-6802-5p, hsa-miR-4795-5p, hsa-miR-4645-3p, hsa-miR-5787, hsa-miR-4458, hsa-miR-4257, hsa-miR-627-5p,
hsa-miR-6895-3p, hsa-miR-4793-5p, hsa-miR-6867-5p, hsa-miR-3614-5p, hsa-miR-3198, hsa-miR-6826-3p, hsa-miR-1178-3p, hsa-miR-190a-3p, hsa-miR-548d-3p, hsa-miR-3606-3p, hsa-miR-7109-5p, hsa-miR-940, hsa-miR-200a-3p, hsa-miR-301b-3p, hsa-miR-548a-5p, hsa-miR-371b-5p, hsa-miR-3194-5p, hsa-miR-4284, hsa-miR-133a-3p, hsa-miR-3136-3p, hsa-miR-6881-5p, hsa-miR-6878-3p, hsa-miR-7151-3p, hsa-miR-6742-3p, hsa-miR-4533,
hsa-miR-548an, hsa-miR-802, hsa-miR-544b, hsa-miR-143-5p, hsa-miR-7157-3p, hsa-miR-499b-5p, hsa-miR-6758-5p, hsa-miR-6801-5p, hsa-miR-3907, hsa-miR-4781-3p, hsa-miR-4524a-5p, hsa-miR-485-5p, hsa-miR-196a-3p, hsa-miR-126-5p, hsa-miR-125a-5p, hsa-miR-4437, hsa-miR-107, hsa-miR-5584-5p, hsa-miR-526b-3p, hsa-miR-769-5p, hsa-miR-1225-3p, hsa-miR-4797-5p, hsa-miR-365b-3p, hsa-miR-5047, hsa-miR-6809-3p,
hsa-miR-99b-3p, hsa-miR-569, hsa-miR-3188, hsa-miR-4659a-3p, hsa-miR-6812-3p, hsa-miR-3666, hsa-miR-7113-5p, hsa-miR-5197-5p, hsa-miR-4697-5p, hsa-miR-6833-3p, hsa-miR-6882-3p, hsa-miR-6127, hsa-miR-6771-3p, hsa-miR-663a, hsa-miR-5680, hsa-miR-6071, hsa-miR-4430, hsa-miR-567, hsa-miR-9500, hsa-miR-7855-5p, hsa-miR-548ae-3p, hsa-miR-6785-5p, hsa-miR-6868-3p, hsa-miR-6748-5p, hsa-miR-616-5p,
hsa-miR-4539, hsa-miR-219b-3p, hsa-miR-4524a-3p, hsa-miR-3158-5p, hsa-miR-498-5p, hsa-miR-6086, hsa-miR-595, hsa-miR-4635, hsa-miR-6728-3p, hsa-miR-652-3p, hsa-miR-18a-3p, hsa-miR-6827-5p, hsa-miR-662, hsa-miR-6753-5p, hsa-miR-340-5p, hsa-miR-7151-5p, hsa-miR-328-3p, hsa-miR-4468, hsa-miR-4438, hsa-miR-320c, hsa-miR-519a-5p, hsa-miR-1306-5p, hsa-miR-4648, hsa-miR-3157-3p, hsa-miR-6780b-3p,
hsa-miR-6769b-5p, hsa-miR-448, hsa-miR-496, hsa-miR-548ah-5p, hsa-miR-3674, hsa-miR-508-5p, hsa-miR-548au-3p, hsa-miR-6799-5p, hsa-miR-6869-5p, hsa-miR-4745-3p, hsa-miR-550b-2-5p, hsa-miR-1827, hsa-miR-500b-3p, hsa-miR-2909, hsa-miR-541-3p, hsa-miR-140-3p, hsa-miR-6726-5p, hsa-miR-361-3p, hsa-miR-4254, hsa-miR-5702, hsa-miR-3974, hsa-miR-3689a-3p, hsa-miR-1229-5p, hsa-miR-3678-3p, hsa-miR-185-5p,
hsa-miR-335-5p, hsa-miR-3189-5p, hsa-miR-4287, hsa-miR-7111-5p, hsa-miR-525-5p, hsa-miR-3150b-3p, hsa-miR-3194-3p, hsa-miR-6129, hsa-miR-4279, hsa-miR-365a-3p, hsa-miR-3074-5p, hsa-miR-4477a, hsa-miR-644a, hsa-miR-502-3p, hsa-miR-4687-3p, hsa-miR-665, hsa-miR-4317, hsa-miR-26b-5p, hsa-miR-4670-5p, hsa-miR-6738-3p, hsa-miR-4456, hsa-miR-548az-5p, hsa-miR-557, hsa-miR-548j-3p, hsa-miR-522-5p,
hsa-miR-204-3p, hsa-miR-5691, hsa-miR-548ap-3p, hsa-miR-4728-5p, hsa-miR-455-3p, hsa-miR-2467-5p, hsa-miR-4716-3p, hsa-miR-25-5p, hsa-miR-4664-5p, hsa-miR-539-5p, hsa-miR-548ar-5p, hsa-miR-4693-5p, hsa-miR-6772-3p, hsa-miR-1206, hsa-miR-5006-5p, hsa-miR-3652, hsa-miR-1299, hsa-miR-6716-5p, hsa-miR-6770-5p, hsa-miR-6835-3p, hsa-miR-8055, hsa-miR-650, hsa-miR-935, hsa-miR-92a-3p, hsa-miR-92a-2-5p,
hsa-miR-6840-3p, hsa-miR-5194, hsa-miR-1250-3p, hsa-miR-30b-3p, hsa-miR-629-5p, hsa-miR-6865-3p, hsa-let-7b-5p, hsa-miR-5186, hsa-miR-6873-5p, hsa-miR-4429, hsa-miR-4769-5p, hsa-miR-4672, hsa-miR-3064-3p, hsa-miR-378a-3p, hsa-miR-3663-3p, hsa-let-7i-3p, hsa-miR-545-5p, hsa-miR-1294, hsa-miR-302d-5p, hsa-miR-330-5p, hsa-miR-6516-5p, hsa-miR-137-3p, hsa-miR-4282, hsa-miR-548ae-5p, hsa-miR-1914-5p,
hsa-miR-1279, hsa-miR-6860, hsa-miR-142-3p, hsa-miR-520g-5p, hsa-miR-26a-5p, hsa-miR-518e-5p, hsa-miR-210-3p, hsa-miR-516a-3p, hsa-miR-4654, hsa-miR-181c-3p, hsa-miR-513a-5p, hsa-miR-6074, hsa-miR-6824-5p, hsa-miR-449b-5p, hsa-miR-1307-3p, hsa-miR-892a, hsa-miR-6827-3p, hsa-miR-515-5p, hsa-miR-654-5p, hsa-miR-146a-5p, hsa-miR-612, hsa-miR-6727-3p, hsa-miR-3187-3p, hsa-miR-6749-3p, hsa-miR-5189-5p,
hsa-miR-6790-5p, hsa-miR-570-3p, hsa-miR-6823-5p, hsa-miR-6500-3p, hsa-let-7a-5p, hsa-miR-7847-3p, hsa-miR-223-5p, hsa-miR-4314, hsa-miR-3187-5p, hsa-miR-186-5p, hsa-miR-6130, hsa-miR-378g, hsa-miR-6782-5p, hsa-miR-548aj-3p, hsa-miR-596, hsa-let-7d-5p, hsa-miR-513c-5p, hsa-miR-6849-3p, hsa-miR-381-5p, hsa-miR-32-5p, hsa-miR-6747-3p, hsa-miR-514b-5p, hsa-miR-524-3p, hsa-miR-4319, hsa-miR-6745,
hsa-miR-6738-5p, hsa-miR-4260, hsa-miR-1265, hsa-miR-4489, hsa-miR-3973, hsa-miR-492, hsa-miR-548h-3p, hsa-miR-3941, hsa-miR-3176, hsa-miR-6810-5p, hsa-miR-7152-5p, hsa-miR-23a-5p, hsa-miR-4725-5p, hsa-miR-361-5p, hsa-let-7c-3p, hsa-miR-23a-3p, hsa-miR-4446-5p, hsa-miR-4289, hsa-miR-6783-5p, hsa-miR-4505, hsa-miR-6763-5p, hsa-miR-3675-5p, hsa-miR-1255a, hsa-miR-873-5p, hsa-miR-339-5p,
hsa-miR-5587-5p, hsa-miR-3191-5p, hsa-miR-4703-5p, hsa-miR-4507, hsa-miR-491-5p, hsa-miR-4435, hsa-miR-1306-3p, hsa-miR-873-3p, hsa-miR-3689d, hsa-miR-6761-5p, hsa-miR-1225-5p, hsa-miR-1182, hsa-miR-216b-5p, hsa-miR-3124-3p, hsa-miR-5006-3p, hsa-miR-625-3p, hsa-miR-3934-3p, hsa-miR-3659, hsa-miR-423-5p, hsa-miR-1304-5p, hsa-miR-545-3p, hsa-miR-6769b-3p, hsa-miR-22-3p, hsa-miR-320a-3p, hsa-miR-31-3p,
hsa-miR-3185, hsa-miR-4733-5p, hsa-miR-29b-3p, hsa-miR-6788-3p, hsa-miR-532-3p, hsa-miR-4536-5p, hsa-miR-890, hsa-miR-548i, hsa-miR-5581-3p, hsa-miR-4280, hsa-miR-571, hsa-miR-4328, hsa-miR-1227-3p, hsa-miR-4674, hsa-miR-15a-5p, hsa-let-7g-5p, hsa-miR-4633-3p, hsa-miR-6510-3p, hsa-miR-520d-5p, hsa-miR-224-3p, hsa-miR-3915, hsa-miR-4447, hsa-miR-6818-3p, hsa-miR-4680-5p, hsa-miR-4525,
hsa-miR-22-5p, hsa-miR-6503-5p, hsa-miR-134-3p, hsa-miR-135a-5p, hsa-miR-7853-5p, hsa-miR-875-3p, hsa-miR-924, hsa-miR-4685-3p, hsa-miR-4472, hsa-miR-106a-5p, hsa-miR-651-3p, hsa-miR-326, hsa-miR-6507-3p, hsa-miR-548aa, hsa-miR-613, hsa-miR-3927-3p, hsa-miR-6822-5p, hsa-miR-96-5p, hsa-miR-523-5p, hsa-miR-5007-3p, hsa-miR-4722-3p, hsa-miR-1277-5p, hsa-miR-6880-5p, hsa-miR-6737-3p, hsa-miR-6133,
hsa-miR-6765-5p, hsa-miR-578, hsa-miR-4784, hsa-miR-5586-5p, hsa-miR-519d-3p, hsa-miR-6873-3p, hsa-miR-4465, hsa-miR-744-5p, hsa-miR-5003-3p, hsa-miR-6131, hsa-miR-367-3p, hsa-miR-621, hsa-miR-3613-3p, hsa-miR-6507-5p, hsa-miR-8062, hsa-miR-10b-5p, hsa-miR-519a-3p, hsa-miR-4522, hsa-miR-519b-5p, hsa-miR-6500-5p, hsa-miR-519c-5p, hsa-miR-3143, hsa-miR-6889-3p, hsa-miR-302c-5p, hsa-miR-224-5p,
hsa-miR-212-3p, hsa-miR-203b-3p, hsa-miR-150-5p, hsa-miR-670-3p, hsa-miR-7155-3p, hsa-miR-7110-3p, hsa-miR-522-3p, hsa-miR-432-3p, hsa-miR-3170, hsa-miR-4476, hsa-miR-183-3p, hsa-miR-548aq-3p, hsa-miR-1286, hsa-miR-4480, hsa-miR-548au-5p, hsa-miR-30c-5p, hsa-miR-574-5p, hsa-miR-6734-3p, hsa-miR-5197-3p, hsa-miR-1343-5p, hsa-miR-4262, hsa-miR-4295, hsa-miR-4738-3p, hsa-miR-130a-3p, hsa-miR-3175,
hsa-miR-548t-3p, hsa-miR-6824-3p, hsa-miR-6792-3p, hsa-miR-941, hsa-miR-193b-3p, hsa-miR-6783-3p, hsa-miR-4422, hsa-miR-6506-5p, hsa-miR-1247-3p, hsa-miR-576-5p, hsa-miR-548b-5p, hsa-miR-4665-5p, hsa-miR-4649-3p, hsa-miR-503-5p, hsa-miR-24-3p, hsa-miR-548ak, hsa-miR-6842-3p, hsa-miR-382-3p, hsa-miR-4768-3p, hsa-miR-7160-5p, hsa-miR-6772-5p, hsa-miR-6822-3p, hsa-miR-3155b, hsa-miR-6774-5p, hsa-miR-6734-5p,
hsa-miR-129-5p, hsa-miR-4443, hsa-miR-769-3p, hsa-miR-410-3p, hsa-miR-525-3p, hsa-miR-3663-5p, hsa-miR-519d-5p, hsa-miR-151a-3p, hsa-miR-4659b-3p, hsa-miR-3162-3p, hsa-miR-548x-3p, hsa-miR-619-5p, hsa-miR-6843-3p, hsa-miR-466, hsa-miR-5685, hsa-miR-4524b-5p, hsa-miR-6501-5p, hsa-miR-4776-3p, hsa-miR-6819-3p, hsa-miR-877-3p, hsa-miR-8054, hsa-miR-6884-5p, hsa-miR-1252-5p, hsa-miR-1273h-5p, hsa-miR-6805-3p,
hsa-miR-885-3p, hsa-miR-764, hsa-miR-1301-3p, hsa-miR-3942-5p, hsa-miR-766-5p, hsa-miR-1255b-5p, hsa-miR-589-3p, hsa-miR-4687-5p, hsa-miR-3650, hsa-miR-6870-5p, hsa-miR-5008-3p, hsa-miR-15b-5p, hsa-miR-4772-3p, hsa-miR-548j-5p, hsa-miR-548h-5p, hsa-miR-3611, hsa-miR-520h, hsa-miR-6079, hsa-miR-4510, hsa-miR-4424, hsa-miR-374c-3p, hsa-miR-1276, hsa-miR-320e, hsa-miR-4255, hsa-miR-4531,
hsa-miR-1295a, hsa-miR-33b-5p, hsa-miR-675-5p, hsa-miR-6722-5p, hsa-miR-149-3p, hsa-miR-1229-3p, hsa-miR-302f, hsa-miR-1296-5p, hsa-miR-4474-5p, hsa-miR-6126, hsa-miR-32-3p, hsa-miR-1908-5p, hsa-miR-4690-3p, hsa-miR-4658, hsa-miR-603, hsa-miR-8485, hsa-miR-4779, hsa-miR-670-5p, hsa-miR-3689b-3p, hsa-miR-8080, hsa-miR-6070, hsa-miR-1244, hsa-miR-216a-3p, hsa-miR-3151-5p, hsa-miR-4706,
hsa-miR-4537, hsa-miR-6748-3p, hsa-miR-6839-3p, hsa-miR-20b-5p, hsa-miR-338-3p, hsa-miR-1202, hsa-miR-6509-5p, hsa-miR-363-5p, hsa-miR-412-3p, hsa-miR-548aw, hsa-miR-887-5p, hsa-miR-183-5p, hsa-miR-6845-3p, hsa-miR-3148, hsa-miR-193a-3p, hsa-miR-6837-5p, hsa-miR-548am-3p, hsa-miR-4646-5p, hsa-miR-2355-3p, hsa-miR-3126-5p, hsa-miR-27a-3p, hsa-miR-6073, hsa-miR-132-3p, hsa-miR-100-3p, hsa-miR-6813-3p,
hsa-miR-181d-5p, hsa-miR-4740-3p, hsa-miR-6834-5p, hsa-miR-30c-1-3p, hsa-miR-4709-5p, hsa-miR-331-3p, hsa-miR-4688, hsa-miR-767-3p, hsa-miR-6777-3p, hsa-miR-4762-3p, hsa-miR-3157-5p, hsa-miR-212-5p, hsa-miR-205-5p, hsa-miR-7158-5p, hsa-miR-5571-5p, hsa-miR-2681-5p, hsa-miR-1251-3p, hsa-miR-7158-3p, hsa-miR-329-5p, hsa-miR-6743-5p, hsa-miR-16-5p, hsa-miR-211-5p, hsa-miR-362-3p, hsa-miR-4300, hsa-miR-200b-3p,
hsa-miR-422a, hsa-miR-95-5p, hsa-miR-106a-3p, hsa-miR-33a-3p, hsa-miR-5695, hsa-miR-21-5p, hsa-miR-1226-5p, hsa-miR-759, hsa-miR-4259, hsa-miR-874-3p, hsa-miR-219a-1-3p, hsa-miR-4454, hsa-miR-6855-5p, hsa-miR-4436b-5p, hsa-miR-450a-2-3p, hsa-miR-6090, hsa-miR-664a-5p, hsa-miR-4691-3p, hsa-miR-584-3p, hsa-miR-1323, hsa-miR-3655, hsa-let-7i-5p, hsa-miR-3940-5p, hsa-miR-30c-2-3p, hsa-miR-2681-3p,
hsa-miR-4796-3p, hsa-miR-4755-5p, hsa-miR-369-3p, hsa-miR-6818-5p, hsa-miR-4478, hsa-miR-605-5p, hsa-miR-518d-5p, hsa-miR-449a, hsa-miR-5688, hsa-miR-6089, hsa-miR-6731-5p, hsa-miR-196a-5p, hsa-miR-296-3p, hsa-miR-324-3p, hsa-miR-885-5p, hsa-miR-4301, hsa-miR-656-3p, hsa-miR-4753-3p, hsa-miR-106b-3p, hsa-miR-2115-5p, hsa-miR-4748, hsa-miR-147a, hsa-miR-6808-5p, hsa-miR-6801-3p, hsa-miR-548k,
hsa-miR-518c-5p, hsa-miR-6889-5p, hsa-miR-148b-3p, hsa-miR-6890-5p, hsa-miR-195-5p, hsa-miR-548ab, hsa-miR-520c-5p, hsa-miR-30e-5p, hsa-miR-6892-3p, hsa-miR-7162-5p, hsa-miR-1914-3p, hsa-miR-544a, hsa-miR-607, hsa-miR-142-5p, hsa-miR-1321, hsa-miR-548d-5p, hsa-let-7c-5p, hsa-miR-937-5p, hsa-miR-6803-5p, hsa-miR-29b-1-5p, hsa-miR-558, hsa-miR-9-3p, hsa-miR-151a-5p, hsa-miR-3127-5p, hsa-miR-4722-5p,
hsa-miR-7162-3p, hsa-miR-6852-5p, hsa-miR-375-3p, hsa-miR-3202, hsa-miR-1285-3p, hsa-miR-5693, hsa-miR-4252, hsa-miR-2861, hsa-miR-766-3p, hsa-miR-301a-3p, hsa-miR-4756-5p, hsa-miR-3165, hsa-miR-7843-3p, hsa-miR-8064, hsa-miR-122-5p, hsa-miR-5681a, hsa-miR-3156-3p, hsa-miR-664a-3p, hsa-miR-3622a-3p, hsa-miR-3928-5p, hsa-miR-4652-5p, hsa-miR-8057, hsa-miR-3179, hsa-miR-580-3p, hsa-miR-874-5p,
hsa-miR-214-5p, hsa-miR-3166, hsa-miR-5196-3p, hsa-miR-2467-3p, hsa-miR-1304-3p, hsa-miR-6514-3p, hsa-miR-1305, hsa-miR-3681-3p, hsa-miR-4691-5p, hsa-miR-4299, hsa-miR-3618, hsa-miR-3121-3p, hsa-miR-6830-5p, hsa-miR-4516, hsa-miR-5583-3p, hsa-miR-3680-3p, hsa-miR-6875-5p, hsa-miR-6890-3p, hsa-miR-6806-3p, hsa-miR-206, hsa-miR-6511a-3p, hsa-miR-1262, hsa-miR-135b-5p, hsa-miR-939-3p, hsa-miR-5187-5p,
hsa-miR-6876-5p, hsa-miR-922, hsa-miR-26b-3p, hsa-miR-944, hsa-miR-146b-5p, hsa-miR-5001-3p, hsa-miR-3184-3p, hsa-miR-7703, hsa-miR-3064-5p, hsa-miR-4768-5p, hsa-miR-3150a-3p, hsa-miR-671-5p, hsa-miR-6746-5p, hsa-miR-664b-3p, hsa-miR-4290, hsa-miR-365a-5p, hsa-miR-6504-3p, hsa-miR-34b-3p, hsa-miR-495-3p, hsa-miR-30d-5p, hsa-miR-552-3p, hsa-miR-5589-3p, hsa-miR-4723-5p, hsa-miR-1252-3p, hsa-miR-3614-3p,
hsa-miR-124-3p, hsa-miR-6504-5p, hsa-miR-520a-5p, hsa-miR-7977, hsa-miR-6780a-5p, hsa-miR-6838-5p, hsa-miR-4464, hsa-miR-876-3p, hsa-miR-25-3p, hsa-miR-8085, hsa-miR-4757-5p, hsa-miR-342-5p, hsa-miR-3529-3p, hsa-miR-483-3p, hsa-miR-1200, hsa-miR-4729, hsa-miR-4650-3p, hsa-miR-1289, hsa-miR-548o-5p, hsa-miR-4659a-5p, hsa-miR-548ac, hsa-miR-4698, hsa-miR-100-5p, hsa-miR-6864-3p, hsa-miR-8087,
hsa-miR-3199, hsa-miR-6832-5p, hsa-miR-6865-5p, hsa-let-7e-5p, hsa-miR-5196-5p, hsa-miR-8052, hsa-miR-5699-3p, hsa-miR-3665, hsa-miR-501-3p, hsa-miR-6821-3p, hsa-miR-182-3p, hsa-miR-3116, hsa-miR-27b-5p, hsa-miR-4649-5p, hsa-miR-155-5p, hsa-miR-4685-5p, hsa-miR-6883-5p, hsa-miR-7-2-3p, hsa-miR-548g-3p, hsa-miR-4701-5p, hsa-miR-454-3p, hsa-miR-6742-5p, hsa-miR-153-5p, hsa-miR-3692-3p, hsa-miR-4645-5p,
hsa-miR-625-5p, hsa-miR-6887-3p, hsa-miR-4488, hsa-miR-191-3p, hsa-miR-7111-3p, hsa-miR-3192-5p, hsa-miR-676-3p, hsa-miR-4527, hsa-miR-2276-3p, hsa-miR-877-5p, hsa-miR-192-5p, hsa-let-7f-5p, hsa-miR-6794-5p, hsa-miR-6893-5p, hsa-miR-1910-3p, hsa-miR-4726-3p, hsa-miR-29a-5p, hsa-miR-572, hsa-miR-1275, hsa-miR-130b-3p, hsa-miR-125a-3p, hsa-miR-548c-3p, hsa-miR-10a-5p, hsa-miR-760, hsa-miR-203a-5p,
hsa-miR-548ad-5p, hsa-miR-519b-3p, hsa-miR-449c-3p, hsa-miR-218-5p, hsa-miR-3658, hsa-miR-6778-3p, hsa-miR-7978, hsa-miR-718, hsa-miR-548bb-3p, hsa-miR-6751-5p, hsa-miR-1303, hsa-miR-5586-3p, hsa-miR-20a-5p, hsa-miR-424-5p, hsa-miR-425-3p, hsa-miR-1343-3p, hsa-miR-1291, hsa-miR-3671, hsa-miR-5581-5p, hsa-miR-516b-3p, hsa-miR-6856-5p, hsa-miR-4432, hsa-miR-6779-3p, hsa-miR-548bb-5p, hsa-miR-10a-3p,
hsa-miR-519c-3p, hsa-miR-597-3p, hsa-miR-3672, hsa-miR-5089-3p, hsa-miR-204-5p, hsa-miR-373-5p, hsa-miR-30a-5p, hsa-miR-5195-3p, hsa-miR-6800-5p, hsa-miR-548ap-5p, hsa-miR-4749-5p, hsa-miR-30a-3p, hsa-miR-3928-3p, hsa-miR-4682, hsa-miR-6856-3p, hsa-miR-1247-5p, hsa-miR-626, hsa-miR-660-3p, hsa-miR-4780, hsa-miR-3174, hsa-miR-3125, hsa-miR-98-5p, hsa-miR-29c-3p, hsa-miR-517-5p, hsa-miR-505-3p,
hsa-miR-615-5p, hsa-miR-6764-5p, hsa-miR-302b-5p, hsa-miR-493-5p, hsa-miR-4316, hsa-miR-3152-3p, hsa-miR-188-5p, hsa-miR-3622b-3p, hsa-miR-6778-5p, hsa-miR-1180-3p, hsa-miR-5692a, hsa-miR-149-5p, hsa-miR-5590-5p, hsa-miR-4778-5p, hsa-miR-1915-3p, hsa-miR-431-5p, hsa-miR-1267, hsa-miR-3183, hsa-miR-518f-5p, hsa-miR-6870-3p, hsa-miR-6871-3p, hsa-miR-548o-3p, hsa-miR-4699-5p, hsa-miR-2117, hsa-miR-1-3p,
hsa-miR-5591-5p, hsa-miR-629-3p, hsa-miR-3065-3p, hsa-miR-5582-3p, hsa-miR-181d-3p, hsa-miR-4641, hsa-miR-5193, hsa-miR-6729-5p, hsa-miR-6509-3p, hsa-miR-939-5p, hsa-miR-365b-5p, hsa-miR-141-3p, hsa-miR-4448, hsa-miR-4755-3p, hsa-miR-3683, hsa-miR-423-3p, hsa-miR-6765-3p, hsa-miR-7106-5p, hsa-miR-3667-3p, hsa-miR-2355-5p, hsa-miR-506-3p, hsa-miR-139-5p, hsa-miR-3689c, hsa-miR-17-5p, hsa-miR-6771-5p,
hsa-miR-494-3p, hsa-miR-513a-3p, hsa-miR-548t-5p, hsa-miR-3145-5p, hsa-miR-6828-3p, hsa-miR-5003-5p, hsa-miR-548z, hsa-miR-526a-5p, hsa-miR-29a-3p, hsa-miR-1260a, hsa-miR-623, hsa-miR-4747-3p, hsa-miR-3612, hsa-miR-4486, hsa-miR-342-3p, hsa-miR-6753-3p, hsa-miR-6776-5p, hsa-miR-5697, hsa-miR-526b-5p, hsa-miR-6846-5p, hsa-miR-3163, hsa-miR-144-3p, hsa-miR-5087, hsa-miR-4421, hsa-miR-507,
hsa-miR-193b-5p, hsa-miR-590-5p, hsa-miR-587, hsa-miR-1238-3p, hsa-miR-23b-3p, hsa-miR-5703, hsa-miR-370-5p, hsa-miR-6810-3p, hsa-miR-6736-5p, hsa-miR-605-3p, hsa-miR-661, hsa-miR-1260b, hsa-miR-210-5p, hsa-miR-497-5p, hsa-miR-4684-5p, hsa-miR-7974, hsa-miR-519e-5p, hsa-miR-103a-3p, hsa-miR-378a-5p, hsa-miR-198, hsa-miR-192-3p, hsa-miR-4517, hsa-miR-7-5p, hsa-miR-93-3p, hsa-miR-4739,
hsa-miR-2392, hsa-miR-299-5p, hsa-miR-664b-5p, hsa-miR-8065, hsa-miR-616-3p, hsa-miR-548y, hsa-miR-7114-5p, hsa-miR-345-3p, hsa-miR-6848-3p, hsa-miR-3936, hsa-miR-6083, hsa-miR-615-3p, hsa-miR-377-5p, hsa-miR-329-3p, hsa-miR-548ah-3p, hsa-miR-4778-3p, hsa-miR-4318, hsa-miR-6779-5p, hsa-miR-6790-3p, hsa-miR-3664-3p, hsa-miR-4723-3p, hsa-miR-4433b-3p, hsa-miR-4297, hsa-miR-4267, hsa-miR-6811-3p,
hsa-miR-6838-3p, hsa-miR-6735-3p, hsa-miR-5582-5p, hsa-miR-580-5p, hsa-miR-1273h-3p, hsa-miR-6866-3p, hsa-miR-7515, hsa-miR-4307, hsa-miR-3662, hsa-miR-518a-5p, hsa-miR-627-3p, hsa-miR-320d, hsa-miR-548n, hsa-miR-3975, hsa-miR-4795-3p, hsa-miR-8063, hsa-miR-514a-5p, hsa-miR-4661-3p, hsa-miR-6128, hsa-miR-5011-5p, hsa-miR-4500, hsa-miR-3916, hsa-miR-19a-3p, hsa-miR-6511a-5p, hsa-miR-450b-5p,
hsa-miR-34a-5p, hsa-miR-4794, hsa-miR-141-5p, hsa-miR-6788-5p, hsa-miR-5008-5p, hsa-miR-338-5p, hsa-miR-4659b-5p, hsa-miR-6831-5p, hsa-miR-30e-3p, hsa-miR-4323, hsa-miR-99b-5p, hsa-miR-6848-5p, hsa-miR-1278, hsa-miR-5572, hsa-miR-1538, hsa-miR-4638-5p, hsa-miR-134-5p, hsa-miR-136-5p, hsa-miR-3691-5p, hsa-miR-3123, hsa-miR-6777-5p, hsa-miR-6798-5p, hsa-miR-6744-3p, hsa-miR-4673, hsa-miR-4793-3p,
hsa-miR-504-3p, hsa-miR-4705, hsa-miR-6832-3p, hsa-miR-1237-5p, hsa-miR-6859-5p, hsa-miR-1976, hsa-miR-4530, hsa-miR-3155a, hsa-miR-17-3p, hsa-miR-635, hsa-miR-636, hsa-miR-548aq-5p, hsa-miR-3929, hsa-miR-3141, hsa-miR-588, hsa-miR-216b-3p, hsa-miR-744-3p, hsa-miR-554, hsa-miR-1224-3p, hsa-miR-548ay-5p, hsa-miR-511-3p, hsa-miR-5590-3p, hsa-miR-548l, hsa-miR-6499-3p, hsa-miR-335-3p,
hsa-miR-934, hsa-miR-6764-3p, hsa-miR-92b-3p, hsa-miR-7107-3p, hsa-miR-490-5p, hsa-miR-548as-5p, hsa-miR-601, hsa-miR-6720-5p, hsa-miR-503-3p, hsa-miR-372-5p, hsa-miR-524-5p, hsa-miR-6068, hsa-miR-5010-3p, hsa-miR-6817-3p, hsa-miR-5009-3p, hsa-miR-548s, hsa-miR-215-5p, hsa-miR-371a-5p, hsa-miR-181c-5p, hsa-miR-5690, hsa-miR-6864-5p, hsa-miR-128-3p, hsa-miR-409-3p, hsa-miR-574-3p, hsa-miR-1292-5p,
hsa-miR-6728-5p, hsa-miR-34c-5p, hsa-miR-6766-5p, hsa-miR-199a-3p, hsa-miR-30d-3p, hsa-miR-4294, hsa-miR-1228-5p, hsa-miR-6750-5p, hsa-miR-6756-3p, hsa-miR-3119, hsa-miR-6828-5p, hsa-miR-8088, hsa-miR-363-3p, hsa-miR-4786-5p, hsa-miR-640, hsa-miR-6851-5p, hsa-miR-4268, hsa-miR-4701-3p, hsa-miR-548as-3p, hsa-miR-4732-3p, hsa-miR-23b-5p, hsa-miR-562, hsa-miR-3135b, hsa-miR-5585-3p, hsa-miR-4781-5p,
hsa-miR-4743-5p, hsa-miR-4534, hsa-miR-197-3p, hsa-miR-5696, hsa-miR-579-3p, hsa-miR-216a-5p, hsa-miR-33a-5p, hsa-miR-548w, hsa-miR-6741-3p, hsa-miR-1271-5p, hsa-miR-2115-3p, hsa-miR-5010-5p, hsa-miR-181a-3p, hsa-miR-484, hsa-miR-324-5p, hsa-miR-920, hsa-miR-3934-5p, hsa-miR-103b, hsa-miR-7702, hsa-miR-3714, hsa-miR-1226-3p, hsa-miR-4272

microRNA set: blood microparticle (GO:0072562)
